motor neuron disease
Caenorhabditis elegans, Alliance of Genome Resources disease annotations

A neurodegenerative disease that is located in the motor neurons.

Identifier: DOID:231
Synonyms: familial motor neuron disease; Lower Motor Neuron Disease; motor neuron diseases; Motor System Disease; Motor System Diseases; secondary motor neuron disease
Parent terms: is a neurodegenerative disease; is a neuromuscular disease
Child terms with annotated genes: infection-induced acute-onset axonal neuropathy (1); multisystem proteinopathy (1); spinal muscular atrophy (44); progressive bulbar palsy (2); MOTOR NEURON ATROPHY (118)
Evidence codes: IEA electronic annotation

Associated genes (12):
- dnc-1 (Dynactin subunit 1;Dynein associated protein domain-containing protein): implicated via orthology, IEA based on DCTN1-p150 (Dme)
- F42G2.5 (Major sperm protein): implicated via orthology, IEA based on Vap33 (Dme)
- har-1 (Hemiasterlin resistant protein 1): implicated via orthology, IEA based on chchd10 (Dre)
- miro-1 (Mitochondrial Rho GTPase 1): implicated via orthology, IEA based on Rhot1 (Mmu)
- seip-1 (Seipin): implicated via orthology, IEA based on BSCL2 (Hsa)
- sod-1 (Superoxide dismutase): implicated via orthology, IEA based on SOD1 (Hsa)
- sod-5 (Superoxide dismutase): implicated via orthology, IEA based on SOD1 (Hsa)
- tcab-1 (WD_REPEATS_REGION domain-containing protein): implicated via orthology, IEA based on WDR79 (Dme)
- tdp-1 (Tar DNA-binding protein homolog 1): implicated via orthology, IEA based on TARDBP (Hsa)
- unc-116 (Kinesin heavy chain): implicated via orthology, IEA based on Khc (Dme)
- vpr-1 (Major sperm protein): implicated via orthology, IEA based on Vap33 (Dme)
- vps-54 (Vacuolar protein sorting-associated protein 54): implicated via orthology, IEA based on scat (Dme)

Further genes annotated to more specific terms (147):
sqst-3, let-23, gsk-3, hda-4, sqst-1, tba-1, gon-2, gsto-2, rhgf-2, nurf-1, hmg-1.2, gst-44, ver-4, catp-5, cua-1, tba-8, smf-1, wars-1, cdc-48.2, mtr-4, gldi-4, nhr-85, rpt-6, W08F4.3, tba-6,
atx-2, epg-5, tiar-2, sqst-2, nhr-48, unc-13, eri-7, ZK973.9, ver-3, catp-6, C50F2.5, smf-2, nex-2, trxr-1, mec-6, daf-12, ZK1128.7, smn-1, apl-1, clk-1, tba-4, poml-4, catp-7, mec-12, daf-7,
uba-1, gtl-1, rnp-9, hsp-12.1, K03B8.6, gad-3, nekl-1, glt-1, R04B5.6, bicd-1, hsp-12.2, tba-5, rpt-3, hsp-25, Y106G6D.5, hrpa-1, vrk-1, asah-1, sptl-1, itr-1, ced-9, sod-2, glt-7, pfn-2, F35A5.1,
alfa-1, pfn-1, zmp-5, glt-5, hex-1, T19C3.4, hmg-5, sex-1, sqst-4, ptl-1, rft-1, tir-1, cho-1, xdh-1, C01A2.4, pbs-6, poml-1, gars-1, hsp-17, smf-3, spc-1, pfn-3, C02D5.4, eas-1, daf-2,
dpf-1, vps-2, rft-2, pxf-1, skn-1, F15E6.6, ver-1, gtl-2, Y38E10A.8, dhc-1, R04B5.5, poml-3, pgrn-1, tiar-1, ubql-1, tba-7, gsto-1, asah-2, adr-2, osm-9, irk-3, cdc-48.1, tba-2, figo-1, F56F11.4,
nars-1, ocr-4, got-1.2, tba-9, F54H5.3, unc-104, sod-3, sknr-1, msi-1, glt-6, apx-1, fust-1, glt-3, ZC196.2, smi-1, mel-46, dnj-24, poml-2, ran-3, yars-1, hsp-43, mthf-1
